# vasodilation

Organism: Mus musculus
Source: Gene Ontology annotations
Aspect: biological process
Evidence codes: IBA biological aspect of ancestor; IDA direct assay; IEA electronic annotation; IGI genetic interaction; IMP mutant phenotype; ISO sequence orthology; ISS sequence or structural similarity

An increase in the internal diameter of blood vessels, especially arterioles or capillaries, due to relaxation of smooth muscle cells that line the vessels, and usually resulting in a decrease in blood pressure.

Genes annotated directly (30):
- Adora2b (adenosine A2b receptor): involved in, IBA; ISO
- Kng1 (kininogen 1): acts upstream of or within, ISO | involved in, ISO
- Scarb1 (scavenger receptor class B, member 1): acts upstream of positive effect, ISO
- Kcnj8 (potassium inwardly-rectifying channel, subfamily J, member 8): acts upstream of or within, IMP PMID:11984590; IMP PMID:17077304; IMP PMID:24914196
- Sod2 (superoxide dismutase 2, mitochondrial): acts upstream of or within, IMP PMID:15637112
- Fbn1 (fibrillin 1): involved in, IMP (occurs in thoracic aorta) PMID:12485443; IGI with Bloc1s6 PMID:17496220
- Apoe (apolipoprotein E): acts upstream of or within, IMP PMID:9826706
- Abcc1 (ATP-binding cassette, sub-family C member 1): acts upstream of or within, IMP (part of response to angiotensin) PMID:17272743; IMP (part of response to angiotensin; occurs in aorta) PMID:17272743; IMP (part of response to angiotensin; occurs in blood vessel endothelium) PMID:17272743
- Atg5 (autophagy related 5): acts upstream of or within, IMP PMID:17450150
- Ext2 (exostosin glycosyltransferase 2): acts upstream of or within, IGI with Ext1 PMID:31365577
- Agtr2 (angiotensin II receptor, type 2): involved in, IBA; ISO; IEA
- P2rx4 (purinergic receptor P2X, ligand-gated ion channel 4): acts upstream of or within, IMP PMID:16327800
- Gper1 (G protein-coupled estrogen receptor 1): acts upstream of positive effect, ISS | involved in, ISO
- Klk1b1 (kallikrein 1-related peptidase b1): acts upstream of or within, IMP PMID:11226291; IMP PMID:11282893
- Abcc9 (ATP-binding cassette, sub-family C member 9): acts upstream of or within, IMP PMID:21421823
- Bloc1s6 (biogenesis of lysosomal organelles complex-1, subunit 6, pallidin): acts upstream of or within, IMP PMID:12485443 | involved in, IGI with Fbn1 PMID:17496220
- Mkks (McKusick-Kaufman syndrome): acts upstream of or within, IMP PMID:20852044
- Drd1 (dopamine receptor D1): involved in, IEA
- Gpx1 (glutathione peroxidase 1): acts upstream of or within, IMP PMID:11893559; IMP PMID:12196344
- F2rl1 (F2R like trypsin receptor 1): acts upstream of or within positive effect, IMP PMID:9918574 | involved in, IDA (occurs in kidney vasculature) PMID:21859963
- Ext1 (exostosin glycosyltransferase 1): acts upstream of or within, IGI with Ext2 PMID:31365577
- Vstm4 (V-set and transmembrane domain containing 4): acts upstream of or within, IDA PMID:31698979; IDA (occurs in retinal artery) PMID:31698979; IMP PMID:31698979
- Vegfa (vascular endothelial growth factor A): acts upstream of or within, IDA PMID:31698979; IDA (occurs in retinal artery) PMID:31698979
- Kcnma1 (potassium large conductance calcium-activated channel, subfamily M, alpha member 1): acts upstream of or within, IMP PMID:15867178 | involved in, IBA; ISO; IEA
- Bbs2 (Bardet-Biedl syndrome 2): acts upstream of or within, IMP PMID:20852044
- Cps1 (carbamoyl-phosphate synthetase 1): involved in, IEA; ISO
- Bdkrb2 (bradykinin receptor, beta 2): acts upstream of or within, IMP PMID:11282893 | involved in, IBA; IEA; ISO
- Ace (angiotensin I converting enzyme): acts upstream of or within, ISO
- Plod3 (procollagen-lysine, 2-oxoglutarate 5-dioxygenase 3): acts upstream of or within, IMP PMID:16467571
- Ptprm (protein tyrosine phosphatase receptor type M): acts upstream of or within, IMP PMID:15706045

Genes annotated directly: involved in, ISO; IEA (15):
Adora1, Adora2a, Adra2a, Casr, Ednrb, Gja5, Itga1, Kat2b, Nos1, Plekha7, Ppard, Ptger2, Ptgir, Trpa1, Ucn

Genes annotated directly: involved in, ISO (22):
Adcyap1, Adrb2, Agt, Calca, Cftr, Egfr, Esr2, Gch1, Gja1, Grk2, Ins1, Ins2, Kcnmb1, Kdr, Kng2, Npr3, Pla2g6, Prkg1, Ptk2, S100a1, Sirt1, Tnf

Genes annotated directly: acts upstream of, ISO (4):
- Klf2 (Kruppel-like transcription factor 2 (lung))
- Pecam1 (platelet/endothelial cell adhesion molecule 1)
- Ptpn11 (protein tyrosine phosphatase, non-receptor type 11)
- Src (src proto-oncogene, non-receptor tyrosine kinase)

Further genes annotated to more specific terms (9):
- Mrgprd (MAS-related GPR, member D)
- Adrb3 (adrenergic receptor, beta 3)
- Irag1 (inositol 1,4,5-triphosphate receptor associated 1)
- Sod1 (superoxide dismutase 1, soluble)
- Adrb1 (adrenergic receptor, beta 1)
- Mas1 (MAS1 proto-oncogene, G protein-coupled receptor)
- Rgs2 (regulator of G-protein signaling 2)
- Gucy1a1 (guanylate cyclase 1, soluble, alpha 1)
- G6pdx (glucose-6-phosphate dehydrogenase X-linked)

Identifier: GO:0042311
Synonyms: positive regulation of blood vessel size; vasodilatation
Parent terms: is a blood vessel diameter maintenance
Child terms with annotated genes: artery vasodilation involved in baroreceptor response to increased systemic arterial blood pressure (1); norepinephrine-epinephrine-mediated vasodilation involved in regulation of systemic arterial blood pressure (3); angiotensin-mediated vasodilation involved in regulation of systemic arterial blood pressure (5); acetylcholine-mediated vasodilation involved in regulation of systemic arterial blood pressure (1); relaxation of vascular associated smooth muscle (9)
